GO term: mRNA capping enzyme complex
Species: Caenorhabditis elegans
Database: Gene Ontology annotations
Description: A protein complex that consists of an RNA 5' triphosphatase and a guanyl transferase (Cet1p and Ceg1p in S. cerevisiae; Pct1 and Ceg1 in S. pombe) and is involved in mRNA capping.
Identifier: GO:0031533
Parent terms: is a nuclear protein-containing complex
Aspect: cellular component
Evidence codes: IEA electronic annotation

Genes annotated directly (1):
- B0205.8 (TFG domain-containing protein): part of, IEA
